Set: GINS complex
Species: Homo sapiens
Database: Enrichr library Jensen COMPARTMENTS
Set type: proteins located in a subcellular compartment
Resource: http://compartments.jensenlab.org/

Genes (70):
- CDT1 (chromatin licensing and DNA replication factor 1)
- H3C3 (H3 clustered histone 3)
- MCM4 (minichromosome maintenance complex component 4)
- H3C8 (H3 clustered histone 8)
- TICRR (TOPBP1 interacting checkpoint and replication regulator)
- MCM6 (minichromosome maintenance complex component 6)
- ESCO1 (establishment of sister chromatid cohesion N-acetyltransferase 1)
- GINS2 (GINS complex subunit 2)
- CUL2 (cullin 2)
- HSA-MIR-370-3P
- AHCTF1 (AT-hook containing transcription factor 1)
- ZNF384 (zinc finger protein 384)
- ATAD5 (ATPase family AAA domain containing 5)
- KLF11 (KLF transcription factor 11)
- ATRN (attractin)
- DBF4 (DBF4-CDC7 kinase regulatory subunit)
- DCLRE1B (DNA cross-link repair 1B)
- CAPN10 (calpain 10)
- NCOA4 (nuclear receptor coactivator 4)
- EPGN (epithelial mitogen)
- MCM2 (minichromosome maintenance complex component 2)
- TIMELESS (timeless circadian regulator)
- DIAPH2 (diaphanous related formin 2)
- MCM10 (minichromosome maintenance 10 replication initiation factor)
- MOXD1 (monooxygenase DBH like 1)
- MRC1 (mannose receptor C-type 1)
- MCM7 (minichromosome maintenance complex component 7)
- GINS3 (GINS complex subunit 3)
- SIK1 (salt inducible kinase 1)
- H3C6 (H3 clustered histone 6)
- H3C2 (H3 clustered histone 2)
- EPHA3 (EPH receptor A3)
- GINS4 (GINS complex subunit 4)
- PRPF3 (pre-mRNA processing factor 3)
- SLC17A5 (solute carrier family 17 member 5)
- TOPBP1 (DNA topoisomerase II binding protein 1)
- H3C12 (H3 clustered histone 12)
- DIAPH3 (diaphanous related formin 3)
- MCM5 (minichromosome maintenance complex component 5)
- H3C11 (H3 clustered histone 11)
- CALML5 (calmodulin like 5)
- GLO1 (glyoxalase I)
- DLX1 (distal-less homeobox 1)
- CHEK2 (checkpoint kinase 2)
- FANCI (FA complementation group I)
- MCM3 (minichromosome maintenance complex component 3)
- CDC6 (cell division cycle 6)
- H3C7 (H3 clustered histone 7)
- MON1A (MON1 vesicular trafficking associated A)
- FAF1 (Fas associated factor 1)
- TENT4A (terminal nucleotidyltransferase 4A)
- FANCF (FA complementation group F)
- LRR1 (leucine rich repeat protein 1)
- TIPIN (TIMELESS interacting protein)
- H3C1 (H3 clustered histone 1)
- E2F1 (E2F transcription factor 1)
- H3C10 (H3 clustered histone 10)
- CDC7 (cell division cycle 7)
- CHTF18 (chromosome transmission fidelity factor 18)
- DHH (desert hedgehog signaling molecule)
- CLSPN (claspin)
- CDC45 (cell division cycle 45)
- LINS1 (lines homolog 1)
- H3C4 (H3 clustered histone 4)
- WDHD1 (WD repeat and HMG-box DNA binding protein 1)
- DERA (deoxyribose-phosphate aldolase)
- PPT2 (palmitoyl-protein thioesterase 2)
- TONSL (tonsoku like, DNA repair protein)
- GAN (gigaxonin)
- MMS22L (MMS22 like, DNA repair protein)
